Organism: Mus musculus
Source: Mouse Genome Informatics, Mammalian Phenotype annotations of single-gene genotypes

Genes whose perturbation gives this phenotype (2):
- Ryr1 (ryanodine receptor 1, skeletal muscle): Ryr1<m1Nisw>/Ryr1<+> PMID:25564733
- Sgk3 (serum/glucocorticoid regulated kinase 3): Sgk3<tm1Dpea>/Sgk3<tm1Dpea> PMID:15971077

Further genes annotated to more specific terms (190):
Nedd4l, Bsnd, Kel, P3h2, Rab5a, Rrad, Usp1, Spred1, Klhl3, Whamm, Atp8b1, Cyp4a10, Asb5, Slc12a1, Tnip1, Zbtb20, Slc5a2, Slc4a11, Ly6g6d, Vsig8, Slc26a3, Scnn1b, Ttll3, Stub1, Mc2r,
Nub1, Phex, Slc2a9, Foxd2, Prep, Phb1, Dcaf8, Rdh16, Fads6, Pkd2l2, Cps1, Myo6, Col4a4, Kctd1, Nkx2-6, Sms, Mpdz, Dusp4, Guca2b, Asb1, Cul3, Slc7a5, KAL004, Slc38a10, Pycr2,
Sgk1, Ampd2, Brpf3, Jam2, KAL003, Cyp11b2, Vdr, Snx5, Gatm, Rnf43, Dele1, Vav3, Adck2, Adamts16, Abcb11, Cyp11a1, Vsig4, Slc46a1, Scnn1g, Tmem237, Il13ra2, Hnf4a, Wwox, Snapin, Grin3b,
Snapc1, Irx1, Ca2, Coasy, Pou3f4, Txnip, Chchd10, Zfp644, Sctr, Ccdc57, Macir, Abcg2, Pik3c2a, Scube3, Atp12a, Cyp11b1, Ppp2r2b, Hsd17b1, Cnbp, Ajap1, Chd7, Hsd11b2, Slc12a3, Zzef1, Sbsn,
3425401B19Rik, Lepr, Arhgef6, Rsad2, Abhd8, Pou3f3, Agap1, Lefty1, Agtr1a, Adam33, Mmut, Fxyd4, Hgsnat, Tgfb1, Cdkl2, Nr3c2, Ren1, Txlna, Agt, Upk2, Cul9, Tsc22d3, Susd6, Abcg8, Akr1b1,
Ttll6, cri, Pitpnm1, Tfcp2l1, Npc2, Cldn13, Slc25a21, Stx16, Prg4, Gy, KAL006, Tmem68, Agpat1, Cul4a, Sik3, Garin1b, Atp6v0a1, Stk39, Usp31, Csnk1g2, Gstcd, Ctsa, Optn, Ercc3, Ralgapb,
Wnk4, Setd6, Ar, Gak, Ak7, Myl12b, Abcb4, Rhcg, Vwa8, Prom2, Ehhadh, Kcne1, Gpd1, Il4i1, Tent5a, KAL007, Atp6v0a4, Skic3, Sack1h, Clcnkb, Arhgef10, Mtf1, Cybc1, Gpr22, Adcy6,
Mtmr3, Exph5, Hycc1, Adamts1, Tigit, Umod, Bcl2l11, Grn, Themis2, Abca17, Pdgfd, Cln3, Ace, Cldn7, Nedd1

Phenotype: abnormal potassium ion homeostasis
anomaly in the processes involved in the maintenance of an internal equilibrium of potassium ions within the body or between a cell and its external environment
Identifier: MP:0011978
Parent terms: is a abnormal ion homeostasis
Child terms with annotated genes: abnormal potassium level (191)
